Phenotype: intracellular membrane-bounded organelle
Species: Drosophila melanogaster
Database: FlyBase phenotype annotations (phenotypic class, or the anatomical structure affected)

Genes whose perturbation gives this phenotype (1):
- Col4a1 (Collagen type IV alpha 1): Col4a1<DTS-L11> PMID:2168167
